Organism: Rattus norvegicus
Source: Gene Ontology annotations
Aspect: biological process
Evidence codes: IBA biological aspect of ancestor; IDA direct assay; IEA electronic annotation; IMP mutant phenotype; ISO sequence orthology; ISS sequence or structural similarity

Genes annotated directly (8):
- Haao (3-hydroxyanthranilate 3,4-dioxygenase): involved in, IEA; ISO
- Kynu (kynureninase): involved in, IEA; ISS; ISO
- Nampt (nicotinamide phosphoribosyltransferase): acts upstream of or within, ISO | involved in, IEA; IBA
- Naprt (nicotinate phosphoribosyltransferase): involved in, IDA PMID:8694849; IEA
- Nmnat1 (nicotinamide nucleotide adenylyltransferase 1): acts upstream of or within, ISO | involved in, IEA; ISO
- Nmnat2 (nicotinamide nucleotide adenylyltransferase 2): involved in, IMP PMID:22449973; IEA
- Nmnat3 (nicotinamide nucleotide adenylyltransferase 3): acts upstream of or within, ISO | involved in, IEA
- Qprt (quinolinate phosphoribosyltransferase): involved in, IDA PMID:8694849; IEA; IBA

Genes annotated directly: involved in, IEA (4):
- Aspdh (aspartate dehydrogenase domain containing)
- Nmrk1 (nicotinamide riboside kinase 1)
- Kmo (kynurenine 3-monooxygenase)
- Nadsyn1 (NAD synthetase 1)

Further genes annotated to more specific terms (8):
- Afmid (arylformamidase)
- Ido1 (indoleamine 2,3-dioxygenase 1)
- Slc25a51 (solute carrier family 25, member 51)
- Slc25a51l1 (solute carrier family 25, member 51 like 1)
- Pnp (purine nucleoside phosphorylase)
- Ido2 (indoleamine 2,3-dioxygenase 2)
- Nmrk2 (nicotinamide riboside kinase 2)
- Slc25a52 (solute carrier family 25, member 52)

GO term: NAD+ biosynthetic process
The chemical reactions and pathways resulting in the formation of nicotinamide adenine dinucleotide (NAD+), a coenzyme that interconverts with its reduced form, NADH, in many redox and catabolic reactions. NAD+ is derived from various sources including vitamin B3.
Identifier: GO:0009435
Synonyms: NAD (oxidized) biosynthesis; NAD (oxidized) biosynthetic process; NAD (reduced) biosynthesis; NAD (reduced) biosynthetic process; NAD anabolism; NAD biosynthesis
Parent terms: is a purine nucleotide biosynthetic process; is a nicotinamide nucleotide biosynthetic process; is a NAD+ metabolic process
Child terms with annotated genes: 'de novo' NAD+ biosynthetic process from L-tryptophan (9); NAD+ biosynthetic process via the salvage pathway (12)
